Gene list: SP8 human tf ARCHS4 coexpression
Species: Homo sapiens
Database: Enrichr library ARCHS4 TFs Coexp
Set type: genes whose expression correlates most with the named gene across public RNA-seq samples
Resource: http://amp.pharm.mssm.edu/archs4

Genes (299):
NINL, FEZF2, ELMOD2, AMY2B, RO60, RBFOX2, SPRY1, SOX1, TSPAN6, H3-3A, KLHL23, FNDC11, SNRPGP14, GKN1, PGC, SDK2, IGDCC4, SYCN, FZD3, TTC3, SHPRH, AMY2A, TIA1, ZNF532, FEZF1,
OTX2, PCDHB2, ANO8, LPAR2, MYEF2, ZIC4, LIPF, AC069154.4, RRN3P3, ILDR2, IL17RD, CENPV, LAMA1, TRIM24, TUBB2B, SLIT2, WSCD1, PHF21B, CSMD3, NOVA2, DNASE1, RPS27P25, KLHL7, FBN3, RACK1,
IGDCC3, GULP1, RPL17P25, NAV1, GKN2, HNRNPA1P40, TENM3, DNAJC7, GREB1L, ZNF738, RPL17P22, TTYH1, WNT5B, PGA4, ABI2, CELA3B, CA14, RP5-1052M9.1, RPSAP51, PLEKHG4B, KLHDC8A, MAP1B, LRRC75B, CSRP2, RP11-12A20.4,
SOX11, HIP1, TBXT, RPS20P24, IGF2BP3, FNBP1L, PLEKHA8, FSD1, GAS1, NEDD4L, BAZ2B, CCNB1IP1, EXD3, AC007365.4, POU2F1, PDIA2, SALL4, SRGAP3, SFRP2, BOC, HDAC2, GPM6A, ADGRL2, TUBB, ZFHX4,
SALL2, MAGED4B, FZD8, ATP4A, SLC10A4, RPS15AP38, RPS15AP40, RPSAP20, EFNB1, WNK3, MDK, AQP12B, PFN2, MAGI1, ZIC1, SALL1, CDON, MPND, WFIKKN1, SETBP1, CDH24, IGFBP2, ZIC5, MYO6, LHX2,
RP11-182J1.14, RBBP4, TMSB15A, LLGL1, PNLIPRP1, DLX6, GDF11, RP11-603B24.1, TSPAN18, KIRREL2, CACHD1, C6orf58, KCTD6, COL4A6, BGLAP, PTPRG, TCF12, CNN3, CEL, RP11-296O14.1, ATP4B, HES5, ARMCX2, PNLIPRP2, RCN2,
RP11-195C7.2, DMRT3, TET1, SNRPGP10, CTRC, PRTG, SPPL3, ZIC2, MAB21L3, MARCKSL1, RIMKLB, ACVR2B, DPYSL4, HNRNPA1, TCAF1, MAGEF1, RSPO1, HES4, HIBCH, PTPRS, CTD-2218G20.1, PRDM16, PGA5, EMX1, DMRTA1,
GOLGA2P2Y, RCOR2, CNTFR, PHF6, SOX2, EMX2, CBX2, ZNF730, SANBR, COL4A5, RP11-108K3.5, NXN, SOX21, EPB41L5, ZFHX3, POU3F3, GAST, EHMT2, PAICSP4, FOXG1, RPL17, SKIDA1, NUAK2, IGF2BP2, RBPJL,
SOX3, KLHDC9, PTF1A, ZNF423, RPL13, RPL9P28, ZNF43, SIX3, CCNG1, MAGED4, RGMA, VANGL2, UBE2E3, ZFR2, LRRC27, TMEM88, AL132640.1, PTPN13, DDAH2, ZNF714, AC104843.3, GDPD2, CRB2, BBS4, POT1,
TUT4, RFX3, CBX5, CATSPERH, EFS, CETN3, KRT18P13, FOXH1, MFAP2, MYH10, LHX5, MTRNR2L12, CBLIF, NLGN2, KLHDC8B, TTI1, TFF2, HS3ST4, HSBP1, KDM5B, WSB1, REG1CP, IGF2BP1, C6orf118, EPHA4,
ZNF219, DPYSL5, KIAA0408, ZIC3, RPS7P14, SPINK9, TOX3, BNIP3P1, PGA3, YWHAE, ZNF521, NIPSNAP1, ARK2C, ETV1, SLC2A1, ST6GALNAC5, TERF1P4, LRRN1, COL26A1, CHD7, CELA3A, TRIM36, SIX5, TRO, TUBB3,
MRPS26, HMGN3, RP11-216N21.2, ALDH7A1, RP11-536C10.1, BTBD17, MACROH2A2, EFNA5, OR7E12P, CELA2B, DLK1, CDH2, ZNF608, ADH5, ZNF618, PDCD7, MAP2K6, COL2A1, GP2, NES, GLI3, HMGN1P4, OTX1, PRDX2
